# neonatal lethality

Organism: Mus musculus (genes given as human orthologs)
Source: Harmonizome dataset MPO Gene-Phenotype Associations
Set type: phenotype
Association: gene-phenotype associations from phenotyping studies of knockout mice
Measurement: association by various assays depending on phenotype

Genes (665):
EFEMP2, KIT, DLX2, SLC7A7, LAMA4, IFT25, RRAGA, SNAI2, ILF3, RYBP, POU4F1, FGFR3, FGF3, SLC5A3, CCN1, DPP9, ANK2, WNT9A, SP7, JPH1, GDF1, SALL3, TGFB2, GGCX, TBX18,
LGI4, POLB, DLX5, PSEN1, ITGA3, NDN, PAX3, MAF, MAP6, DEAF1, MAGI2, TYR, HEY2, SLC27A4, ITGAV, WNT4, CLEC1B, GREM1, RPGRIP1L, BRCA2, ATG9A, KDM6B, DNMT3B, CITED1, ITGB4,
CUL7, CREB5, XRCC2, TCF7L1, LMX1B, KAT6A, GDF11, KIF2A, SIRT1, MYH10, PAX2, CNGA2, F10, TET2, LMNB2, TASP1, CLP1, RYR1, F5, SOX18, SIM1, NTF3, FOXD1, FGF9, TBX15,
SH2D3C, FAT1, TFAP2B, GYS1, LRP4, NFE2, TWIST1, LAMB3, ROR2, ARID1A, PLOD3, FOXG1, SEMA4C, AP3B1, EDA, NEUROG1, ALOXE3, NR3C1, LMO4, KRT10, SMOC1, DBX1, SMARCAD1, TSHZ3, TGFB3,
PDLIM7, CEBPG, PHOX2B, GAD1, KIF1B, OLIG3, DLX6, KCNQ3, LHX8, INPP5E, GJA1, SSR1, CYP11A1, EGR2, SLCO2A1, MYT1, RUNX2, HOXA3, CTNNA2, ATP2A1, FUS, WNT11, OTX2, ISL2, CXCR4,
LRP6, ABL1, TCF4, MEG3, TCF21, GPR4, MLLT3, SCN9A, RUNX1T1, CELF4, CERS3, CHST11, NRG1, GGA3, NKX6-1, BIRC6, WT1, ABCA12, PSAP, CYP26B1, HSPA5, BIN1, PTGS2, GJA5, VEGFA,
PDS5A, MAPK6, ANK1, TOR1A, EPAS1, ROBO3, ROBO1, DBH, AFF4, MESP2, CBX2, LBX1, ANO6, TLX3, FGFR1, ATF5, UBR4, FGF8, GGA1, ACKR3, EBF3, HOXB3, SLC17A6, UNC13A, SPINK5,
PTBP2, NOS3, PKD1, IGF2R, HIKESHI, SYNJ1, SLC35D1, COL1A1, ATG5, LLGL1, ATG7, NEDD4L, SLC5A7, DLK1, GDNF, CDKN1C, MEX3C, HOXB4, GRIN1, SNAP25, F7, AZIN1, PEX2, FEZF1, NUBP1,
ARX, ZFAND5, CLIP3, FGFRL1, GABRB3, HELLS, CYP1A2, SIK3, GBA1, NBEA, FSHR, GFRA1, PEX13, WNT1, PTHLH, NCOA6, CYFIP2, MAP1B, POU2F2, OCA2, ATF2, COL11A1, SAFB, MOSPD3, HPGD,
CDSN, CCDC47, NSD2, FBXW8, OAT, LDB3, NTRK2, RIPPLY2, SOX10, ABCA3, ABHD5, PLXND1, INHBA, PTGES3, NMNAT2, NALCN, GNAO1, COL27A1, TCF15, CELSR3, DSCAM, ACAN, WNT7B, MET, OED,
ZFX, LFNG, SLC18A3, SOX9, FOXI3, CEBPA, B3GNT5, TCF3, BCL11B, KLF3, SFTPB, NOTCH2, HHAT, ID2, RUNX1, FUZ, SH2B1, PTPRS, DERL2, FLNC, PROC, RARA, NR2F1, RTL1, SEMA3C,
ZIC5, EN1, TGM1, PITX1, DPH1, MKS1, F2, FOS, DKK1, KDM5A, TCOF1, EEF2, CHAT, KMT5B, MNT, TSHZ1, SCNN1A, MYF5, PROP1, WNT9B, CNBP, HAPLN1, FZD2, SIX2, SCUBE1,
WNT2, RABGEF1, ALX1, HADHA, FGF10, LPCAT1, ZNF148, YBX1, DNM2, ATXN1L, ADA, CXCL12, PIK3CA, RYK, RUNX3, KRT16, CCN2, CRB3, SPI1, PRRX1, COL5A2, MYOG, LPL, SULF2, KCNJ2,
PLXNB2, ACVR1, FSTL1, EFNB1, SMARCC2, MYF6, SPTB, JUN, CHRNA7, FBXO45, GABBR1, CTNNBIP1, ZIC1, GAK, STIM1, FOXF1, PITPNA, SMAD2, PLAGL1, GIGYF2, ARID5B, DHRS3, HOXA5, LAMC1, AKAP6,
PODXL, ATOH1, MAFB, HDAC8, GUSB, OLIG2, LIN28A, ATP1A2, SSR3, NRK, DACT1, PDGFRA, MNX1, CADPS, PDGFC, FBLN1, MAN1A2, GNAQ, SYNE1, RIPPLY3, JMJD6, PHACTR4, ASS1, DAND5, EDNRB,
PBX3, STXBP1, DNAAF4, MN1, LTBP1, ADAM17, FGFR2, FZD3, RET, PTS, MORC3, SDCCAG8, MYH11, EYA4, AGRN, GSX1, HOXB2, MBTD1, TH, SOX11, FKBP8, FLT4, SHH, ILK, SLC32A1,
SRSF10, IL6ST, SEC23B, KIF1A, DGKD, CLDN5, HDAC2, HHIP, ADAM22, BLMH, STK40, ZEB1, TTL, BUB1B, PTH1R, PDS5B, CARM1, MYCBP2, AMER1, OTX1, FENDRR, ATP2A2, SOX2, F3, TMEM38B,
BARX1, FBXO11, KIF7, ACVR2A, TMEM67, SOX5, SIN3B, PKDCC, AGO2, CDON, ALOX12B, NPHS1, DHCR7, MMUT, HAND2, KLF4, CEBPB, ELOVL1, ZBTB18, VAX1, ATP1A3, KRT1, GIT1, SOSTDC1, GLS,
DAAM1, CASK, B4GALT1, ALDH1A3, FKRP, HEXIM1, GSK3B, KCNQ2, GBX2, RAF1, FLNB, NODAL, HS2ST1, TRPS1, TWSG1, TOP2B, H3-3A, KDF1, DCLRE1B, FOXB1, ATOX1, GLCE, STAR, ASCL1, INSM1,
DOK7, TNNT3, CBFB, GGA2, GRID2, GLI3, KIF26B, GNAS, GRB2, CLDN1, NDST1, JAG2, SESTD1, NFE2L1, CHRNA1, ZNF423, OSR2, TCF7L2, CBL, TBX1, SALL1, HMGB1, SLC23A2, CRPPA, HMX1,
ADRA2B, KIF5A, JAK1, HOXA2, FOXC1, COL2A1, PDPN, ST14, BCL11A, LMNB1, SCARB1, FAT4, SCNN1B, FOXA2, BAG6, RLN1, NKX3-2, FST, HESX1, ECEL1, RSPO2, MSX1, NKX2-1, PPP1R15B, CUX1,
PHF14, IGF1R, WNT5A, SERPINC1, PIP5K1C, GPRC5B, HAT1, EIF2S1, SUMO1, ALX4, PPME1, FAH, KMT2E, ORAI1, DISP1, ASXL1, RHBDF1, ALX3, PHF21A, DGAT2, IGF1, TBXT, LATS1, CHUK, NEDD4,
PEX7, GTF2A1, TP63, PITX2, PTF1A, MYC, EFNB2, LIFR, GATA4, BNC2, RANBP9, LGR5, SLC6A9, HOXA1, GSC, CHRNA4, FREM2, TBX10, FNDC3B, PAX9, TACC3, UTF1, BMP7, GSX2, FXR1,
CRLF1, FEN1, VSX2, MUSK, FGF18, HOPX, RFX4, POU3F3, TOMM5, CAPRIN1, HOXB1, LPAR1, MADD, BMPER, DLG1, HTT, DACH1, NEUROG2, SFN, LGR4, GPC3, SP3, ROR1, GPHN, HLTF,
NLK, SOX6, GUCY1B1, NPM1, IRF6, YY1, DUSP16, FOXF2, DCC, SV2A, SLC18A2, CBX4, EMX2, NEK8, RC3H1, PAX6, OXCT1, PROKR2, CALD1, CYLD, CACNA1C, RECQL4, TUBB3, PEX11B, ECE1,
MAPK8IP3, NFIB, SNAPIN, CHRNG, SPTA1, ADGRA2, GATA1, ARHGAP1, IHH, PTGER4, ELOVL4, MYL11, BPNT2, MYCN, GRIN2B, HES7, POU3F1, NR4A2, CREB3L2, PRDM16, SUCO, VAMP2, ATG16L1, EIF4E2, EYA1,
SYK, SNX5, SLC12A5, PC, KRT5, DYNC1H1, STAC3, CC2D1A, NABP2, EDN1, CNTFR, TRIP11, TIE1, PKHD1, SLC7A1

Link: http://www.informatics.jax.org/searches/Phat.cgi?id=MP:0002058
